# Subcutaneous nodule

Organism: Homo sapiens
Source: DisGeNET, all sources
Class: Pathologic Function

Score 0.1 to 0.3 (80):
ACVR1, AKT1, APC, APOE, FAS, ABCC6, BRAF, C4A, CDK4, CCR1, COL1A1, COL3A1, CTNNB1, CYLD, DDIT3, ECM1, FBN1, FGFR1, FGFR2, FUS, GJB2, GLA, GNAS, HLA-B, HLA-DRB1,
IDH1, IDH2, IFNG, IL10, IL12A, IL12B, INSR, KIT, KIF11, KRAS, MC1R, MDM2, MEFV, MMP2, MMP14, NAGA, NF2, NOTCH3, NRAS, OCRL, TNFRSF11B, PDGFB, PDGFRB, ENPP1, PIK3CA,
PSMB8, PTEN, PTH1R, PTPN11, RAF1, SALL1, SDHB, SDHC, SDHD, STAT4, MLX, TEK, TLR4, TSC1, TSC2, HMGA2, KLRC4, TNFRSF11A, SEC23B, LEMD3, DACT1, ERAP1, BTNL2, PORCN, FERMT3,
ANTXR2, IL23R, UBAC2, KLLN, IL12A-AS1

UMLS: C0151811
